autism spectrum disorder
Mus musculus, Rat Genome Database disease ontology annotations

A pervasive developmental disorder that is a spectrum of psychological conditions. The disease has symptom widespread abnormalities of social interactions and communication, has symptom severely restricted interests and has symptom highly repetitive behavior.

Identifier: DOID:0060041
Synonyms: ASD; Autism Spectrum Disorders
Parent terms: is a pervasive developmental disorder
Child terms with annotated genes: Asperger syndrome (4); intellectual developmental disorder with autistic features and language delay, with or without seizures (1); autistic disorder (1030); Luscan-Lumish Syndrome (1)
Further genes annotated only to more specific terms: 780
Evidence codes: EXP inferred from experiment; IAGP association of genotype and phenotype; IEP expression pattern; IMP mutant phenotype; ISO sequence orthology

Genes annotated directly (556):
- Abca2: ISO from CTD PMID:35663546
- Abca8b: ISO from CTD PMID:35663546
- Abcb1a: ISO from CTD PMID:35663546
- Abcc3: ISO from CTD PMID:35663546
- Abcg2: ISO from CTD PMID:35663546
- Ache: ISO from CTD PMID:35663546
- Acsl4: ISO from ClinVar PMID:25741868
- Actl6b: ISO from ClinVar PMID:32312822
- Ada: ISO from CTD PMID:35663546
- Adamts18: ISO from CTD PMID:35663546
- Adh4: ISO from CTD PMID:35663546
- Adh5: ISO from CTD PMID:35663546
- Adh6b: ISO from CTD PMID:35663546
- Adrb2: ISO from CTD PMID:35663546
- Adsl: ISO from CTD PMID:35663546
- Aebp1: ISO from ClinVar PMID:25741868
- Afdn: ISO from CTD PMID:35663546
- Aff4: ISO from ClinVar PMID:25741868
- Ahdc1: ISO from ClinVar PMID:25741868
- Ahi1 (Abelson helper integration site 1): ISO PMID:18782849
- Ahr (aryl-hydrocarbon receptor): ISO from CTD PMID:35663546
- Akp3: ISO from CTD PMID:35663546
- Akr1a1: ISO from CTD PMID:35663546
- Akr1b10: ISO from CTD PMID:35663546
- Akr1c18: ISO from CTD PMID:35663546
- Akr1c21: ISO from CTD PMID:35663546
- Akr1c6: ISO from CTD PMID:35663546
- Akr7a5: ISO from CTD PMID:35663546
- Alad: ISO from CTD PMID:35663546
- Aldh1a1 (aldehyde dehydrogenase family 1, subfamily A1): ISO from CTD PMID:35663546
- Aldh1a3: ISO from CTD PMID:35663546
- Aldh1l1: ISO from CTD PMID:35663546
- Aldh2 (aldehyde dehydrogenase 2, mitochondrial): ISO from CTD PMID:35663546
- Aldh3a1: ISO from CTD PMID:35663546
- Aldh3a2: ISO from CTD PMID:35663546
- Aldh3b1: ISO from CTD PMID:35663546
- Aldh3b3: ISO from CTD PMID:35663546
- Aldh4a1: ISO from CTD PMID:35663546
- Aldh5a1: ISO from CTD PMID:35663546
- Aldh6a1: ISO from CTD PMID:35663546
- Alkbh8: ISO from ClinVar PMID:25741868
- Alox12: ISO from CTD PMID:35663546
- Alox12b: ISO from CTD PMID:35663546
- Alox15: ISO from CTD PMID:35663546
- Alox8 (arachidonate 8-lipoxygenase): ISO from CTD PMID:35663546
- Aloxe3: ISO from CTD PMID:35663546
- Ank2 (ankyrin 2, brain): ISO from ClinVar PMID:25650408
- Ankrd11: ISO from CTD PMID:18252227; ISO from ClinVar PMID:25741868
- Aoc1: ISO from CTD PMID:35663546
- Aoc2: ISO from CTD PMID:35663546
- Aox1: ISO from CTD PMID:35663546
- Ap1g1: ISO from ClinVar PMID:25741868
- Apc: ISO from CTD PMID:35663546
- Aqp4 (aquaporin 4): ISO from CTD PMID:35663546
- Aqp9: ISO from CTD PMID:35663546
- Arhgap33: IMP PMID:25869807
- Arhgef9: ISO from ClinVar PMID:25678704
- Arid1b: IAGP from MouseDO; IMP PMID:28867767; ISO from ClinVar PMID:25741868
- Arid2: ISO from ClinVar PMID:25741868
- Arsb: ISO from CTD PMID:35663546
- Arsg: ISO from CTD PMID:35663546
- Arsi: ISO from CTD PMID:35663546
- Arsk (arylsulfatase K): ISO from CTD PMID:35663546
- Ash1l: ISO from ClinVar PMID:23033978
- Asxl1: ISO from ClinVar PMID:25741868
- Asxl2: ISO from ClinVar PMID:25741868
- Asxl3: ISO from ClinVar PMID:25741868
- Atp1a3: ISO from CTD PMID:35663546
- Atp1a4: ISO from CTD PMID:35663546
- Atp1b2: ISO from CTD PMID:35663546
- Atp8a1: ISO from ClinVar PMID:25741868
- Auts2: ISO from ClinVar PMID:25741868
- Avpr1a: ISO from CTD PMID:20546835
- Avpr1b: ISO PMID:27920663
- B3gat2: ISO from CTD PMID:35663546
- Baiap2 (brain-specific angiogenesis inhibitor 1-associated protein 2): IEP PMID:25600067; ISO PMID:20888579
- Bche: ISO from CTD PMID:35663546
- Bcl11a: ISO PMID:25363760
- Bcl11b: ISO from ClinVar PMID:25741868
- Bdnf (brain derived neurotrophic factor): ISO PMID:21984201; ISO from CTD PMID:24781735
- Bicd2: ISO from ClinVar PMID:25741868
- Bicral: ISO from ClinVar PMID:25741868
- Bptf: ISO from ClinVar PMID:25741868
- Brwd3: ISO from ClinVar PMID:25741868
- Bsn: ISO from ClinVar PMID:25741868
- Ca2: ISO from CTD PMID:31209396
- Cacna1a: ISO from ClinVar PMID:10371528
- Cacna1c: ISO from ClinVar PMID:25741868
- Cacna1d: ISO from ClinVar PMID:25741868
- Cadm2: ISO PMID:21996756
- Camk2a: IAGP from MouseDO; ISO from ClinVar PMID:25741868
- Camk2b: ISO from ClinVar PMID:25741868
- Caprin1: ISO from ClinVar PMID:25741868
- Casz1: ISO from ClinVar PMID:25741868
- Cbr1: ISO from CTD PMID:35663546
- Cbr3: ISO from CTD PMID:35663546
- Cbs: ISO from CTD PMID:35663546
- Ccdc39: ISO from CTD PMID:35663546
- Ccdc40: ISO from CTD PMID:35663546
- Cdc42bpb: ISO from ClinVar PMID:25741868
- Cdh10: ISO from CTD PMID:28191889
- Celsr1 (cadherin, EGF LAG seven-pass G-type receptor 1): ISO from ClinVar PMID:25741868
- Celsr3: ISO from ClinVar PMID:25741868
- Cep104 (centrosomal protein 104): ISO from ClinVar PMID:25741868
- Cep41: ISO from CTD PMID:21438139; ISO from ClinVar PMID:25741868
- Ces2h: ISO from CTD PMID:35663546
- Ces3b: ISO from CTD PMID:35663546
- Cftr: ISO from CTD PMID:35663546
- Cgn: ISO from CTD PMID:35663546
- Cgnl1: ISO from CTD PMID:35663546
- Chat: ISO from CTD PMID:35663546
- Chd2: ISO from ClinVar PMID:25741868; ISO from CTD PMID:28191889
- Chd7 (chromodomain helicase DNA binding protein 7): ISO from ClinVar PMID:25741868
- Chd8: IAGP from MouseDO; ISO from CTD PMID:24998929; ISO from ClinVar PMID:25741868
- Chrna7 (cholinergic receptor, nicotinic, alpha polypeptide 7): ISO from ClinVar PMID:20506139
- Chst10 (carbohydrate sulfotransferase 10): ISO from CTD PMID:35663546
- Chst11: ISO from CTD PMID:35663546
- Chst12 (carbohydrate sulfotransferase 12): ISO from CTD PMID:35663546
- Chst13: ISO from CTD PMID:35663546
- Chst14: ISO from CTD PMID:35663546
- Chst3: ISO from CTD PMID:35663546
- Chst4: ISO from CTD PMID:35663546
- Chst5: ISO from CTD PMID:35663546
- Chst8: ISO from CTD PMID:35663546
- Cic: ISO from ClinVar PMID:25741868; ISO from CTD PMID:28288114
- Cirbp: ISO from CTD PMID:24781735
- Clcn3: ISO from ClinVar PMID:25741868
- Cldn3: ISO from CTD PMID:35663546
- Cnot3 (CCR4-NOT transcription complex, subunit 3): ISO from ClinVar PMID:25741868
- Cntn4: ISO from ClinVar PMID:25741868
- Cntn6: ISO from ClinVar PMID:25741868
- Cntnap2: IAGP from MouseDO; IMP PMID:25609168; ISO PMID:18179895; 3 more
- Comt: ISO from CTD PMID:35663546 | susceptibility, ISO PMID:25325218
- Cp: ISO from CTD PMID:35663546
- Creb1: treatment, ISO PMID:29218394
- Cryz: ISO from CTD PMID:35663546
- Csmd1: ISO from ClinVar PMID:25741868
- Csmd2: ISO from ClinVar PMID:25741868
- Csnk2a1: ISO from ClinVar PMID:25741868
- Csnk2b: ISO from ClinVar PMID:25741868
- Cttnbp2: ISO from CTD PMID:28191889
- Cubn: ISO from ClinVar PMID:15024727
- Cul3: ISO from ClinVar PMID:17576681
- Cux2: ISO from ClinVar PMID:25741868
- Cyfip1: ISO PMID:20029941; ISO from ClinVar PMID:25741868 | susceptibility, ISO PMID:24442360
- Cyp11a1: ISO from CTD PMID:35663546
- Cyp11b2: ISO from CTD PMID:35663546
- Cyp19a1: ISO from CTD PMID:35663546
- Cyp1a1: ISO from CTD PMID:35663546
- Cyp1a2: ISO from CTD PMID:35663546
- Cyp21a1: ISO from CTD PMID:35663546
- Cyp24a1: ISO from CTD PMID:35663546
- Cyp26b1 (cytochrome P450, family 26, subfamily b, polypeptide 1): ISO from CTD PMID:35663546
- Cyp27a1: ISO from CTD PMID:35663546
- Cyp27b1: ISO from CTD PMID:35663546
- Cyp2a4: ISO from CTD PMID:35663546
- Cyp2b10: ISO from CTD PMID:35663546
- Cyp2c29: ISO from CTD PMID:35663546
- Cyp2c38: ISO from CTD PMID:35663546
- Cyp2c65: ISO from CTD PMID:35663546
- Cyp2d22: ISO from CTD PMID:35663546
- Cyp2f2: ISO from CTD PMID:35663546
- Cyp2j9: ISO from CTD PMID:35663546
- Cyp2r1: ISO from CTD PMID:35663546
- Cyp2s1: ISO from CTD PMID:35663546
- Cyp2u1: ISO from CTD PMID:35663546
- Cyp39a1: ISO from CTD PMID:35663546
- Cyp3a13: ISO from CTD PMID:35663546
- Cyp4a31: ISO from CTD PMID:35663546
- Cyp4b1: ISO from CTD PMID:35663546
- Cyp4f14: ISO from CTD PMID:35663546
- Cyp4f16: ISO from CTD PMID:35663546
- Cyp4f39: ISO from CTD PMID:35663546
- Cyp4x1: ISO from CTD PMID:35663546
- Cyp7a1: ISO from CTD PMID:35663546
- D2hgdh: ISO from ClinVar PMID:25741868
- Dcc: ISO from ClinVar PMID:25741868
- Ddhd1 (DDHD domain containing 1): ISO from CTD PMID:31209396
- Ddx3x: ISO from ClinVar PMID:25741868
- Deaf1: ISO from ClinVar PMID:25741868
- Dgcr8: ISO from ClinVar PMID:25741868
- Dhcr24: ISO from CTD PMID:24781735
- Dhrs1 (dehydrogenase/reductase 1): ISO from CTD PMID:35663546
- Dhrs2: ISO from CTD PMID:35663546
- Dhx30: ISO from ClinVar PMID:25741868
- Dio2: ISO from CTD PMID:24781735
- Dio3: ISO from CTD PMID:24781735
- Dip2a: ISO from ClinVar PMID:25741868; ISO from CTD PMID:28191889
- Dip2b: ISO from ClinVar PMID:25741868
- Dipk2a: ISO from CTD PMID:21283809
- Dipk2b: ISO from CTD PMID:21264219
- Dlg4: IAGP from MouseDO; ISO from CTD PMID:20952458
- Dll1: ISO from ClinVar PMID:25741868
- Dlx1: ISO from CTD PMID:21302352
- Dnaaf1: ISO from CTD PMID:35663546
- Dnaaf2: ISO from CTD PMID:35663546
- Dnah11: ISO from CTD PMID:35663546
- Dnah5: ISO from CTD PMID:35663546
- Dnah7b: ISO from CTD PMID:35663546
- Dnai1: ISO from CTD PMID:35663546
- Dnai2 (dynein axonemal intermediate chain 2): ISO from CTD PMID:35663546
- Dnmt1: ISO from CTD PMID:35663546
- Dnmt3a: ISO from ClinVar PMID:23849776; ISO from CTD PMID:25290267
- Dnmt3b: ISO from CTD PMID:25290267
- Dock4: ISO from ClinVar PMID:20346443
- Dpf2: ISO from ClinVar PMID:25741868
- Dpp10: ISO from CTD PMID:18252227
- Dpp6: ISO from CTD PMID:18252227
- Dpyd: ISO from CTD PMID:18252227
- Dpysl5 (dihydropyrimidinase-like 5): ISO from ClinVar PMID:25741868
- Drd4: ISO from CTD PMID:35663546
- Dscam: ISO from ClinVar PMID:25363760
- Dync1h1: ISO from ClinVar PMID:25741868
- Dyrk1a: IMP PMID:29223763; ISO PMID:25707398; ISO from ClinVar PMID:25741868
- Ebf3: ISO from ClinVar PMID:25741868
- Ebi3 (Epstein-Barr virus induced gene 3): ISO from CTD PMID:35663546
- Eed: ISO from ClinVar PMID:25741868
- Ehmt1: ISO from ClinVar PMID:20945554
- Eif4b (eukaryotic translation initiation factor 4B): ISO PMID:25627160
- En2: IAGP from MouseDO; ISO from CTD PMID:25290267
- Ephx1: ISO from CTD PMID:35663546
- Ephx2: ISO from CTD PMID:30890645
- Fam53c: ISO from ClinVar PMID:25741868
- Fbn2: ISO from CTD PMID:35663546
- Fev: ISO from CTD PMID:31209396
- Fgfr3: ISO from ClinVar PMID:25741868
- Flt1: ISO from CTD PMID:35663546
- Fmo1: ISO from CTD PMID:35663546
- Fmo2: ISO from CTD PMID:35663546
- Fmo3: ISO from CTD PMID:35663546
- Fmo4: ISO from CTD PMID:35663546
- Fmr1: IAGP from MouseDO; ISO PMID:24773431
- Folr2: ISO from CTD PMID:35663546
- Foxg1: ISO from ClinVar PMID:25741868
- Foxp1: ISO from CTD PMID:21572417; ISO from ClinVar PMID:25741868
- Foxp2: ISO PMID:24356376; ISO from CTD PMID:35663546
- Ftsj1: ISO from ClinVar PMID:25741868
- Gabbr2: ISO from ClinVar PMID:25741868
- Gabra5: ISO from ClinVar PMID:25741868; ISO from CTD PMID:27231709
- Gabrb3: IAGP from MouseDO; ISO from CTD PMID:22037176
- Gabrd: ISO from ClinVar PMID:25741868
- Gad1: sexual dimorphism, ISO PMID:27353514
- Gad2: sexual dimorphism, ISO PMID:27353514
- Gal3st1: ISO from CTD PMID:35663546
- Gal3st3 (galactose-3-O-sulfotransferase 3): ISO from CTD PMID:35663546
- Galns: ISO from CTD PMID:35663546
- Gapvd1: ISO from ClinVar PMID:25741868
- Gatad2b: ISO from ClinVar PMID:25741868
- Gfap: ISO from CTD PMID:35663546
- Gigyf1 (GRB10 interacting GYF protein 1): ISO from ClinVar PMID:25741868
- Gm20348: ISO from CTD PMID:35663546
- Gnb1: ISO from ClinVar PMID:25741868
- Gngt1: ISO from CTD PMID:35663546
- Gpr50: ISO from CTD PMID:20657642
- Gpx2: ISO from CTD PMID:35663546
- Gpx5: ISO from CTD PMID:35663546
- Gpx6: ISO from CTD PMID:35663546
- Gria1: ISO from ClinVar PMID:25741868
- Gria4: ISO from ClinVar PMID:25741868
- Grin2b (glutamate receptor, ionotropic, NMDA2B (epsilon 2)): ISO from CTD PMID:21572417; ISO from ClinVar PMID:25741868
- Gsta2: ISO from CTD PMID:35663546
- Gsta3: ISO from CTD PMID:35663546
- Gstm1: IAGP from MouseDO; ISO from CTD PMID:35663546
- Gsto1: ISO from CTD PMID:35663546
- Gstp1: ISO from CTD PMID:35663546
- Gtf2i: ISO from CTD PMID:22048961
- Gusb: ISO from CTD PMID:35663546
- Hectd4: ISO from ClinVar PMID:25741868
- Hepacam: ISO from ClinVar PMID:30763456
- Hey1: ISO from CTD PMID:20868653
- Hfe: ISO from CTD PMID:20808228
- Hgf: ISO from CTD PMID:35663546
- Hivep2 (human immunodeficiency virus type I enhancer binding protein 2): ISO from ClinVar PMID:25741868
- Hk1: ISO from ClinVar PMID:25741868
- Hnrnpu: ISO from ClinVar PMID:25741868
- Hsd17b1: ISO from CTD PMID:35663546
- Hsd3b1: ISO from CTD PMID:35663546
- Htra4: ISO from CTD PMID:35663546
- Ift74: ISO from CTD PMID:35663546
- Ihh: ISO PMID:26691363
- Il1rapl1: ISO from CTD PMID:20479760; ISO from ClinVar PMID:25741868
- Il1rl1: ISO from CTD PMID:35663546
- Insr: ISO from CTD PMID:35663546
- Ints6 (integrator complex subunit 6): ISO from ClinVar PMID:25741868
- Iqgap3 (IQ motif containing GTPase activating protein 3): ISO from CTD PMID:28191889
- Iqsec2: ISO from ClinVar PMID:30763456
- Irf2bpl: ISO from ClinVar PMID:25741868
- Itga4: susceptibility, ISO PMID:19259978
- Itgb3: ISO from CTD PMID:21254450
- Itpr3: IAGP from MouseDO; ISO from CTD PMID:37047547
- Jag1: ISO from CTD PMID:35663546
- Jam2: ISO from CTD PMID:35663546
- Jam3: ISO from CTD PMID:35663546
- Jarid2: ISO from CTD PMID:21308764
- Kat6a: ISO from ClinVar PMID:25741868
- Kcnk3: ISO from ClinVar PMID:25741868
- Kcnma1: ISO from ClinVar PMID:25741868
- Kcnq2: ISO from ClinVar PMID:25741868
- Kcnq3: ISO from ClinVar PMID:25741868
- Kdm3b: ISO from ClinVar PMID:25741868
- Kdm5b (lysine demethylase 5B): ISO from ClinVar PMID:25741868
- Kdm6a: ISO from ClinVar PMID:25741868
- Kif13b (kinesin family member 13B): ISO from ClinVar PMID:25741868
- Kif17: ISO from CTD PMID:35663546
- Kifc1: ISO from CTD PMID:35663546
- Kirrel3: ISO from ClinVar PMID:25741868
- Klhl17: ISO from ClinVar PMID:25741868
- Kmt2a: ISO from ClinVar PMID:25741868
- Kmt2b: ISO from ClinVar PMID:25741868
- Kmt2c: ISO from ClinVar PMID:25741868
- Kmt2d: ISO from ClinVar PMID:25741868
- Kmt2e: ISO from ClinVar PMID:25741868
- Kmt5b: ISO from ClinVar PMID:25363768
- Lamc3: ISO from CTD PMID:21572417
- Las1l: ISO from ClinVar PMID:25741868
- Loxl1: ISO from CTD PMID:35663546
- Loxl2 (lysyl oxidase-like 2): ISO from CTD PMID:35663546
- Loxl4: ISO from CTD PMID:35663546
- Lrp1: ISO from CTD PMID:35663546
- Lrrn3: ISO from CTD PMID:20678249
- Lrrtm3: ISO from CTD PMID:20678249
- Macrod2: ISO from ClinVar PMID:25741868
- Maoa: ISO PMID:24356376
- Mark2: ISO from ClinVar PMID:25741868
- Mau2: ISO from ClinVar PMID:25741868
- Mbd5: ISO PMID:23055267; ISO PMID:23632792; ISO from ClinVar PMID:25741868
- Mbd6: ISO PMID:23055267
- Mecp2: ISO from ClinVar PMID:25741868
- Med13: ISO from ClinVar PMID:25741868
- Mef2c: ISO from CTD PMID:20412115; ISO from ClinVar PMID:25741868
- Met: IAGP from MouseDO; ISO from CTD PMID:35663546
- Mib1: ISO from ClinVar PMID:25741868
- Mif: ISO from CTD PMID:30503813
- Mir181b-1: EXP from CTD PMID:20868653
- Mir486: ISO from CTD PMID:20868653
- Mmp9: IEP PMID:25466251; ISO PMID:25466251
- Mpdz: ISO from CTD PMID:35663546
- Mtf1: ISO from ClinVar PMID:25741868
- Mthfr: ISO from CTD PMID:35663546
- Mtnr1a: ISO from CTD PMID:20657642
- Mtnr1b: ISO from CTD PMID:20657642
- Mtr: ISO from CTD PMID:35663546
- Mttp: ISO from CTD PMID:35663546
- Myh10: ISO from ClinVar PMID:25741868
- Myh7: ISO from ClinVar PMID:22958901
- Myt1l (myelin transcription factor 1-like): ISO from ClinVar PMID:25741868
- Naa15: ISO from ClinVar PMID:25741868
- Nalcn: ISO from ClinVar PMID:25741868
- Nat2: ISO from CTD PMID:35663546
- Nbea: IAGP from MouseDO; ISO from ClinVar PMID:25741868
- Ncam1: ISO from ClinVar PMID:25137309
- Ncor1: ISO from ClinVar PMID:25741868
- Nedd4l: ISO from ClinVar PMID:25741868
- Nemf: ISO from CTD PMID:28191889
- Nf1: ISO from ClinVar PMID:28492532
- Nfib: ISO from ClinVar PMID:25741868
- Ninl: ISO from ClinVar PMID:25741868
- Nlgn3: IAGP from MouseDO; ISO PMID:24773431; ISO from ClinVar PMID:25741868; 1 more
- Nos1: ISO from CTD PMID:35663546
- Nos2: ISO from CTD PMID:35663546
- Nos3: ISO from CTD PMID:35663546
- Notch1: ISO from CTD PMID:35663546
- Notch2: ISO from CTD PMID:35663546
- Notch3: ISO from CTD PMID:35663546
- Notch4: ISO from CTD PMID:35663546
- Notum: ISO from CTD PMID:35663546
- Nqo1: ISO from CTD PMID:35663546
- Nqo2: ISO from CTD PMID:35663546
- Nr2f1: ISO from ClinVar PMID:25741868
- Nr3c2: ISO from ClinVar PMID:25741868
- Nr4a2: ISO from ClinVar PMID:25741868
- Nrde2: ISO from ClinVar PMID:25741868
- Nrg2: ISO from ClinVar PMID:25741868
- Nrxn1: IAGP from MouseDO; ISO from CTD PMID:18252227; ISO from ClinVar PMID:19896112; 1 more
- Nrxn2 (neurexin II): IAGP from MouseDO; ISO from ClinVar; ISO from CTD PMID:21424692
- Nrxn3: ISO from ClinVar PMID:25741868
- Nsun2: ISO from CTD PMID:31209396
- Ntrk2: ISO from ClinVar PMID:25741868
- Ntsr1: ISO from CTD PMID:24781735
- Odad1: ISO from CTD PMID:35663546
- Odad2: ISO from CTD PMID:35663546
- Ophn1: ISO from ClinVar PMID:25741868
- Oprl1: ISO PMID:30519864
- Oprm1: IAGP from MouseDO; ISO PMID:30519864
- Oxtr: ISO from CTD PMID:20832055
- Pah: ISO from CTD PMID:31209396
- Paox: ISO from CTD PMID:35663546
- Pappa2: ISO from CTD PMID:35663546
- Pard3: ISO from CTD PMID:35663546
- Pard3b: ISO from ClinVar PMID:25741868
- Pard6b: ISO from CTD PMID:35663546
- Pcdh19: ISO from ClinVar PMID:25741868
- Pcdh9: ISO from CTD PMID:18252227
- Pds5a: ISO from ClinVar PMID:25741868
- Per2: ISO from ClinVar PMID:25741868
- Pgap2: ISO from ClinVar PMID:25741868
- Phf2: ISO from ClinVar PMID:25741868
- Phf21a: ISO from ClinVar PMID:25741868
- Phf3: ISO from ClinVar PMID:25741868
- Phip (pleckstrin homology domain interacting protein): ISO from ClinVar PMID:25741868
- Pkp4: ISO from ClinVar PMID:25741868
- Plcl1: ISO from ClinVar PMID:25741868
- Plxna3: ISO from ClinVar PMID:25741868
- Plxnb3: ISO from ClinVar PMID:25741868
- Pogz: IAGP from MouseDO; ISO from ClinVar PMID:25741868
- Pomt1: ISO from CTD PMID:35663546
- Pomt2: ISO from CTD PMID:35663546
- Pon2: ISO from CTD PMID:35663546
- Pon3: ISO from CTD PMID:35663546
- Pou3f2: ISO from ClinVar PMID:25741868
- Ppp1r7: ISO from ClinVar PMID:25741868
- Ppp2r1a: ISO from ClinVar PMID:25741868
- Ppp3ca: ISO from ClinVar PMID:25741868
- Prg2: ISO from CTD PMID:35663546
- Prkcz: ISO from CTD PMID:35663546
- Prnp: ISO from ClinVar PMID:10581230
- Prok1: ISO from CTD PMID:35663546
- Psg29: ISO from CTD PMID:35663546
- Ptchd1 (patched domain containing 1): ISO from CTD PMID:18252227; ISO from ClinVar PMID:25741868
- Pten: IAGP from MouseDO; ISO from ClinVar PMID:10866302
- Ptges: ISO from CTD PMID:35663546
- Ptges2: ISO from CTD PMID:35663546
- Ptges3: ISO from CTD PMID:35663546
- Ptgis: ISO from CTD PMID:35663546
- Ptgr1: ISO from CTD PMID:35663546
- Ptgs1: ISO from CTD PMID:35663546
- Ptpn11: ISO from ClinVar PMID:25741868
- Ptpn6 (protein tyrosine phosphatase, non-receptor type 6): ISO from ClinVar PMID:25741868
- Pum2: ISO from ClinVar PMID:25741868
- Qrich1: ISO from ClinVar PMID:25741868
- Rai1: ISO from CTD PMID:20981775
- Ranbp17: ISO from ClinVar PMID:25741868
- Rarb: ISO from CTD PMID:31209396
- Rbfox1: ISO from ClinVar PMID:25741868
- Reln: ISO from CTD PMID:24781735
- Rere: ISO from ClinVar PMID:25741868
- Rfx3: ISO from ClinVar PMID:25741868
- Rims1: ISO from ClinVar PMID:25741868
- Rnaseh2b: ISO from ClinVar PMID:16845400
- Rnf135: ISO from ClinVar PMID:30763456
- Rogdi: ISO from CTD PMID:31209396
- Rsph4a: ISO from CTD PMID:35663546
- Ryr2: ISO from CTD PMID:21151189
- Satb1: ISO from ClinVar PMID:25741868
- Sbf1: ISO from ClinVar PMID:30763456
- Scaf8: ISO from ClinVar PMID:25741868
- Scfd2: ISO from ClinVar PMID:25741868
- Scn1a (sodium channel, voltage-gated, type I, alpha): IAGP from MouseDO; ISO from CTD PMID:21572417
- Scn2a: IAGP from MouseDO; ISO from ClinVar PMID:25741868
- Scnn1a: ISO from CTD PMID:35663546
- Scnn1b: ISO from CTD PMID:35663546
- Scnn1g: ISO from CTD PMID:35663546
- Setd1b: ISO from ClinVar PMID:25741868
- Setd2: ISO from ClinVar PMID:25741868
- Setd5: IMP PMID:30655503
- Sfswap: ISO from CTD PMID:24781735
- Sgf29: ISO from CTD PMID:35663546
- Shank2: IAGP from MouseDO; ISO from ClinVar PMID:22346768; ISO PMID:29970986
- Shank3: IAGP from MouseDO; ISO from CTD PMID:17173049; ISO from ClinVar PMID:17173049
- Shh: ISO PMID:26691363 | severity, ISO PMID:21984201
- Sin3a: ISO from CTD PMID:27399968
- Ski: ISO from ClinVar PMID:25741868
- Slc12a2: ISO from ClinVar PMID:25741868
- Slc12a7: ISO from CTD PMID:35663546
- Slc13a4: ISO from CTD PMID:35663546
- Slc16a1: ISO from CTD PMID:35663546
- Slc16a2: ISO from CTD PMID:24781735
- Slc19a1 (solute carrier family 19 (folate transporter), member 1): ISO from CTD PMID:35663546
- Slc1a1: ISO from CTD PMID:31209396
- Slc1a4: ISO from CTD PMID:35663546
- Slc22a5: ISO from CTD PMID:35663546
- Slc25a12 (solute carrier family 25 (mitochondrial carrier, Aralar), member 12): ISO PMID:18180767; ISO from ClinVar PMID:25741868
- Slc25a20: ISO from CTD PMID:35663546
- Slc25a25: ISO from CTD PMID:35663546
- Slc2a3: ISO from CTD PMID:35663546
- Slc32a1 (solute carrier family 32 (GABA vesicular transporter), member 1): ISO from ClinVar PMID:25741868
- Slc3a2: ISO from CTD PMID:35663546
- Slc6a1: ISO from ClinVar PMID:22495306
- Slc6a4 (solute carrier family 6 (neurotransmitter transporter, serotonin), member 4): IAGP from MouseDO; ISO from ClinVar PMID:25741868; ISO from CTD PMID:35663546
- Slc7a5: IAGP from MouseDO; ISO from ClinVar PMID:27912058
- Slc9a3: ISO from ClinVar PMID:28492532
- Slco1c1: ISO from CTD PMID:35663546
- Slco2a1: ISO from CTD PMID:35663546
- Smarca2: ISO from ClinVar PMID:25741868
- Smarcb1: ISO from ClinVar PMID:25741868
- Smarcc1: ISO from ClinVar PMID:25741868
- Sntg2: ISO from CTD PMID:20808228
- Sox5: ISO from CTD PMID:20808228; ISO from ClinVar PMID:25741868
- Sox9: ISO from CTD PMID:20868653
- Spen: ISO from ClinVar PMID:25741868
- Sptan1: ISO from ClinVar PMID:25741868
- Srcap: ISO from ClinVar PMID:25741868
- Srsf1 (serine and arginine-rich splicing factor 1): ISO from ClinVar PMID:25741868
- Srsf11: ISO PMID:24007566; ISO from ClinVar PMID:25741868
- Sts: ISO from CTD PMID:35663546
- Stxbp1: ISO from ClinVar PMID:23858467
- Stxbp5: ISO from ClinVar PMID:25741868
- Sulf1: ISO from CTD PMID:35663546
- Sulf2: ISO from CTD PMID:35663546
- Sult1b1: ISO from CTD PMID:35663546
- Sult1c1: ISO from CTD PMID:35663546
- Sult1c2: ISO from CTD PMID:35663546
- Sult2b1: ISO from CTD PMID:35663546
- Suox (sulfite oxidase): ISO from CTD PMID:35663546
- Syn1: IAGP from MouseDO; ISO from ClinVar PMID:25741868; ISO from CTD PMID:35663546
- Tac2: ISO from CTD PMID:35663546
- Taf1: ISO from ClinVar PMID:25741868
- Tanc2: ISO from ClinVar PMID:25741868
- Tbl1x: ISO from CTD PMID:22050706
- Tcf12: ISO from ClinVar PMID:23354436
- Tcf20: IAGP from MouseDO; ISO from ClinVar PMID:25741868
- Tet1: ISO from CTD PMID:25290267
- Tet3: ISO from CTD PMID:25290267
- Tfrc: ISO from CTD PMID:35663546
- Thoc2: ISO from ClinVar PMID:25741868
- Tjp1: ISO from CTD PMID:35663546
- Tjp2: ISO from CTD PMID:35663546
- Tjp3: ISO from CTD PMID:35663546
- Tm9sf4 (transmembrane 9 superfamily member 4): ISO from ClinVar PMID:25741868
- Tnrc6b: ISO from ClinVar PMID:25741868
- Top2b: ISO from ClinVar PMID:28343847
- Tpmt (thiopurine methyltransferase): ISO from CTD PMID:35663546
- Tpst1 (protein-tyrosine sulfotransferase 1): ISO from CTD PMID:35663546
- Tpst2: ISO from CTD PMID:35663546
- Trio: ISO from ClinVar PMID:25741868
- Trip11: ISO from ClinVar PMID:25741868
- Trpc4: ISO from ClinVar PMID:25741868
- Trpm7: ISO from ClinVar PMID:25741868
- Tsc2: IAGP from MouseDO; ISO PMID:20927644; ISO from ClinVar PMID:23514105
- Tshz3: IAGP from MouseDO; ISO from CTD PMID:27668656
- Txnrd1: ISO from CTD PMID:35663546
- Txnrd2 (thioredoxin reductase 2): ISO from CTD PMID:35663546
- Uba6: ISO from ClinVar PMID:25741868
- Ubn2: ISO from ClinVar PMID:25741868
- Ugt1a1: ISO from CTD PMID:35663546
- Ugt1a10: ISO from CTD PMID:35663546
- Ugt1a6b: ISO from CTD PMID:35663546
- Ugt1a8: ISO from CTD PMID:35663546
- Ugt2a1: ISO from CTD PMID:35663546
- Ugt2a3: ISO from CTD PMID:35663546
- Ugt2b34: ISO from CTD PMID:35663546
- Unc5b: ISO from ClinVar PMID:25741868
- Unc79: ISO from ClinVar PMID:25741868
- Unc80: ISO from CTD PMID:28191889
- Upp2 (uridine phosphorylase 2): ISO from CTD PMID:21151189
- Ush2a: ISO from CTD PMID:31209396
- Vcl: ISO from CTD PMID:35663546
- Vdr: susceptibility, ISO PMID:26073892; ISO PMID:27155524
- Vwf: ISO from CTD PMID:35663546
- Wdfy3: IAGP from MouseDO; ISO from ClinVar PMID:25741868
- Wwox: ISO from ClinVar PMID:25741868
- Zbtb20: ISO from ClinVar PMID:25741868
- Zfhx3 (zinc finger homeobox 3): ISO from ClinVar PMID:25741868
- Zfp148: ISO from ClinVar PMID:25741868
- Zfp827: ISO from ClinVar PMID:25741868
- Zmiz1: ISO from ClinVar PMID:25741868

Genes annotated directly: IAGP from MouseDO (41):
Eif4e, Tbx1, Vrk3, Bckdk, Prickle1, Dlgap4, Frmd5, Pdgfrb, Syn2, Tsc1, Nrcam, Sh3rf2, Cadps2, Prex1, Nsf, Mapk1, Tmprss9, Jakmip1, Nrp2, Pianp, Arhgap32, Brinp1, Arhgef10, mt-Nd6, Eif4ebp2,
Nexmif, Crebbp, Gprasp2, Grin1, Pak2, Elp2, Syn3, Tafa3, Slc9a9, Nlgn4l, Nlgn1, Tbr1, Chrnb2, Ctnnb1, Lrfn2, Ext1

Genes annotated directly: ISO from ClinVar (38):
Acacb Adnp Arih2 Atp10a Baz2b Birc6 C9orf72 Cacnb2 Clstn3 Dmxl2 Dst Elp4 Fam98c Grm5 Jmjd1c Kcnk9 Kcns3 Lamb1 Mcm3ap Myt1 Pafah1b3 Pax5 Ptprt Rps6ka2 Rrp8
Satb2 Sdk1 Slitrk5 Smc3 Smg9 Spg11 Stard9 Syncrip Thbs1 Trank1 Tub Upf2 Wdr93

Shown not to apply (2):
- Hoxa1 (homeobox A1)
- Slc25a12 : no association, ISO PMID:17151801
